Organism: Caenorhabditis elegans
Source: WormEnrichr library RNAi Phenotypes WormBase 2018
Set type: genes associated with a phenotype

Genes (17):
- bus-12 (uncharacterized protein)
- bus-2 (Hexosyltransferase)
- C13C4.6 (MFS domain-containing protein)
- C14H10.3 (Pyridoxal-dependent decarboxylase domain-containing protein 1)
- C26B9.3 (uncharacterized protein)
- C31H5.1 (AB hydrolase-1 domain-containing protein)
- cpt-6 (Choline/carnitine acyltransferase domain-containing protein)
- fubl-1 (K Homology domain-containing protein)
- kola-1 (VWFA domain-containing protein)
- nhr-80 (Nuclear hormone receptor family member nhr-80)
- rml-1 (UTP--glucose-1-phosphate uridylyltransferase)
- sdc-2 (Sex determination and dosage compensation protein sdc-2)
- snf-9 (Sodium-dependent nutrient amino acid transporter 1)
- T04G9.4 (L-aminoadipate-semialdehyde dehydrogenase-phosphopantetheinyl transferase)
- tkt-1 (transketolase)
- Y38C1AB.5 (N-acetylgalactosaminide beta-1,3-galactosyltransferase)
- ykt-6 (synaptobrevin family protein)

Gene list: pathogen adherence increased WBPhenotype:0002462
